Organism: Homo sapiens
Source: Harmonizome dataset CTD Gene-Chemical Interactions
Set type: chemical
Association: gene-chemical associations by manual literature curation
Measurement: association by literature curation

Genes (129):
ODC1, GSR, BCL2L1, COMT, MTF1, ABCB11, SLC1A1, GPX4, NFKB1, PTGS1, VIM, GLRX, CD68, ETFA, MAP2K4, MCL1, GFAP, ATXN1, ECHS1, EPB42, APAF1, GJB2, RPS6KA1, AQP4, MSRB1,
LYPLA1, VEGFC, PRDX1, TJP1, SPTA1, MAPK1, GSTM5, APOE, IL11, ERN1, MT2A, HMOX1, FAH, MAPK3, PAFAH2, CAPN1, HMOX2, PRDX6, CYCS, GSTA2, GSTM2, TSHB, MSRA, CREB1, TXN,
ASS1, MSRB3, IFIT1, TXN2, CRYZ, HEPH, PPARGC1A, DDIT3, TGFB1, MAPK8, H6PD, GCLC, PARP1, GPT, CASP3, TP53, BCL2, TUBA1B, RGN, SOD2, IL1B, VEGFA, GSTZ1, KCNJ1, ABCC2,
RETSAT, NFE2L2, HSPB1, MAP2K3, G6PD, PRDX2, TRAF2, SIRT1, ALDH2, CASP9, PRDX3, GPX1, BAX, PRKCA, CCNE1, SELENOP, TXNIP, RXRA, RELA, BAD, IDH1, GOT1, PTGS2, CTH, GAPDH,
MSRB2, CAT, CDK2, GSTT1, SOD1, CXCL8, PPARG, UQCRFS1, SPTB, OGDH, NFKBIA, MGST2, SLPI, TNF, SLC4A1, ALAS1, HIF1A, NMNAT3, GSTA3, CDKN1A, SORD, ACHE, MAP2K6, SLC25A10, GPX2,
EEF2, MAPK9, CSF1, GCLM

Gene set: tert-Butylhydroperoxide
An alkyl hydroperoxide in which the alkyl group is tert-butyl. It is widely used in a variety of oxidation processes. (Chemical Entities of Biological Interest Ontology, CHEBI_64090)
Link: http://ctdbase.org/detail.go?type=chem&acc=D020122
